# negative regulation of ERAD pathway

Organism: Homo sapiens
Source: Harmonizome dataset GO Biological Process Annotations 2025
Set type: biological process
Association: gene-biological process associations from curated gene annotations
Measurement: association by literature curation

Genes (7):
- AQP11 (aquaporin 11)
- SGTA (small glutamine rich tetratricopeptide repeat co-chaperone alpha)
- SVIP (small VCP interacting protein)
- UBXN1 (UBX domain protein 1)
- UBXN2A (UBX domain protein 2A)
- USP14 (ubiquitin specific peptidase 14)
- USP25 (ubiquitin specific peptidase 25)

Link: http://amigo.geneontology.org/amigo/term/GO:1904293
